microRNA set: OGFOD3
Species: Homo sapiens
Database: miEAA, NPInter precursor

microRNAs (1):
- hsa-mir-320a
